sensory perception of touch
Homo sapiens, Harmonizome dataset GO Biological Process Annotations 2025

The series of events required for an organism to receive a touch stimulus, convert it to a molecular signal, and recognize and characterize the signal. This is a neurological process. The perception of touch in animals is mediated by mechanoreceptors in the skin and mucous membranes and is the sense by which contact with objects gives evidence as to certain of their qualities. Different types of touch can be perceived (for example, light, coarse, pressure and tickling) and the stimulus may be external or internal (e.g. the feeling of a full stomach). (Gene Ontology, GO_0050975)

Link: http://amigo.geneontology.org/amigo/term/GO:0050975
Set type: biological process
Association: gene-biological process associations from curated gene annotations
Measurement: association by literature curation

Genes (5):
- KCNA1 (potassium voltage-gated channel subfamily A member 1)
- KCNK2 (potassium two pore domain channel subfamily K member 2)
- KCNK4 (potassium two pore domain channel subfamily K member 4)
- P2RX4 (purinergic receptor P2X 4)
- TMEM87A (transmembrane protein 87A)
